Organism: Homo sapiens
Source: DSigDB
Evidence: approved drug, ChEMBL activity

Targets (1):
- RCE1 (Ras converting CAAX endopeptidase 1): AC50 41000.0 nM

Compound: LEVOFLOXACIN
